Organism: Xenopus tropicalis
Source: Gene Ontology annotations
Aspect: cellular component
Evidence codes: IBA biological aspect of ancestor; ISS sequence or structural similarity

Genes annotated directly (4):
- cdip1 (cell death-inducing p53 target 1): located in, ISS | is active in, IBA
- LOC101730868 (lipopolysaccharide-induced tumor necrosis factor-alpha factor homolog): is active in, IBA
- litafd (LITAF domain containing): is active in, IBA
- litaf (lipopolysaccharide-induced TNF factor): located in, ISS | is active in, IBA

GO term: cytoplasmic side of late endosome membrane
The leaflet of the late endosome membrane that faces the cytoplasm, including any protein embedded in, attached to, or peripherally associated with it.
Identifier: GO:0098560
Synonyms: external leaflet of late endosome membrane; external side of late endosome membrane
Parent terms: is a cytoplasmic side of endosome membrane; part of late endosome membrane
